Organism: Homo sapiens
Source: Alliance of Genome Resources disease annotations
Evidence codes: IAGP association of genotype and phenotype; IEA electronic annotation

Associated genes (1):
- ETHE1 (ETHE1 persulfide dioxygenase): implicated via orthology, IEA based on CG30022 (Dme), Ethe1 (Mmu) | implicated, IAGP

Disease: ethylmalonic encephalopathy
A mitochondrial metabolism disease that is characterized by neurodevelopmental delay and regression, prominent pyramidal and extrapyramidal signs, recurrent petechiae, orthostatic acrocyanosis, and chronic diarrhea; it has material basis in homozygous or compound heterozygous mutation in the ETHE1 gene, which encodes a mitochondrial matrix protein, on chromosome 19q13.
Identifier: DOID:0060640
Synonyms: EE; encephalopathy, petechiae, and ethylmalonic aciduria; Epema Syndrome; syndrome of encephalopathy, petechiae, and ethylmalonic aciduria
Parent terms: is a mitochondrial metabolism disease
